SERTINDOLE
Homo sapiens, DGIdb

Targets (19):
- ADRA1A (adrenoceptor alpha 1A): inhibitor; ChEMBL, TEND, TdgClinicalTrial
- ADRA1B (adrenoceptor alpha 1B): inhibitor; ChEMBL, TEND, TdgClinicalTrial
- ADRA1D (adrenoceptor alpha 1D): inhibitor; ChEMBL, TEND, TdgClinicalTrial
- AR (androgen receptor): DTC
- CYP2D6 (cytochrome P450 family 2 subfamily D member 6 (gene/pseudogene)): PharmGKB
- CYP3A4 (cytochrome P450 family 3 subfamily A member 4): PharmGKB
- DRD2 (dopamine receptor D2): inhibitor; ChEMBL, GuideToPharmacology, TEND, TdgClinicalTrial
- DRD3 (dopamine receptor D3): inhibitor; GuideToPharmacology
- DRD4 (dopamine receptor D4): inhibitor; GuideToPharmacology
- HRH1 (histamine receptor H1): inhibitor; GuideToPharmacology
- HTR1A (5-hydroxytryptamine receptor 1A): inhibitor; GuideToPharmacology
- HTR1B (5-hydroxytryptamine receptor 1B): inhibitor; GuideToPharmacology
- HTR1D (5-hydroxytryptamine receptor 1D): inhibitor; GuideToPharmacology
- HTR1E (5-hydroxytryptamine receptor 1E): inhibitor; GuideToPharmacology
- HTR1F (5-hydroxytryptamine receptor 1F): inhibitor; GuideToPharmacology
- HTR2A (5-hydroxytryptamine receptor 2A): inhibitor; ChEMBL, GuideToPharmacology, TEND, TdgClinicalTrial
- HTR2C (5-hydroxytryptamine receptor 2C): inhibitor; ChEMBL, GuideToPharmacology, TEND, TdgClinicalTrial
- HTR6 (5-hydroxytryptamine receptor 6): TEND, TdgClinicalTrial
- KCNH2 (potassium voltage-gated channel subfamily H member 2): PharmGKB, TdgClinicalTrial
